# 15955831-SuppTable3

Organism: Homo sapiens
Source: Harmonizome dataset GeneSigDB Published Gene Signatures
Set type: PubMedID
Association: gene-PubMedID associations by PubMedID of publication reporting gene signature
Measurement: association by data aggregation

Genes (20):
- STAC (SH3 and cysteine rich domain)
- FCGR2B (Fc gamma receptor IIb)
- PTAFR (platelet activating factor receptor)
- CISH (cytokine inducible SH2 containing protein)
- FKBP15 (FKBP prolyl isomerase family member 15)
- VSIG4 (V-set and immunoglobulin domain containing 4)
- CD86 (CD86 molecule)
- FKBP9 (FKBP prolyl isomerase 9)
- OGFR (opioid growth factor receptor)
- LPAR1 (lysophosphatidic acid receptor 1)
- HSPA6 (heat shock protein family A (Hsp70) member 6)
- DSC2 (desmocollin 2)
- CD300A (CD300a molecule)
- KCNMA1 (potassium calcium-activated channel subfamily M alpha 1)
- CD101 (CD101 molecule)
- NRP1 (neuropilin 1)
- EPAS1 (endothelial PAS domain protein 1)
- CLEC4A (C-type lectin domain family 4 member A)
- SLC7A11 (solute carrier family 7 member 11)
- PGK1 (phosphoglycerate kinase 1)

Study: PMID:15955831
Link: http://genesigdb.org/genesigdb/signaturedetail.jsp?signatureId=15955831-SuppTable3
